Organism: Rattus norvegicus
Source: Rat Genome Database disease ontology annotations
Evidence codes: ISO sequence orthology

Genes annotated directly (1):
- Crat (carnitine O-acetyltransferase): ISO from OMIM; ISO from ClinVar PMID:25741868

Disease: Neurodegeneration with Brain Iron Accumulation 8
Identifier: DOID:9009153
Synonyms: CRAT-RELATED CONDITION; NBIA8
Parent terms: is a neurodegeneration with brain iron accumulation
